Transcription factor: ZMAT1 (zinc finger matrin-type 1)
Species: Homo sapiens
Database: ChEA3 tissue library, circulatory
Content: genes co-expressed with the factor in samples of this tissue

Co-expressed genes (300):
ANKAR, ZNF519, CCT6A3P, SLC15A2, TRIM52, SCAPER, ZNF585A, ANKRD44, MOB3B, ARHGAP15, ACADSB, PTH2R, CSPP1, C6orf163, YAF2, PCDHB9, PPP2R2B, PROM2, DOCK2, CPN2, SKINT1L, FCRL3, ZNF681, CCDC7, CRBN,
RALGAPA1, RALGPS1, SERTAD4BP, SLC68A2P, TMEM220, TNRC6C, SUGT1P3, XKR9, SECISBP2, VPS36, RNF125, RP11-402K9.1, WIPF1, ACBD7, FNBP4, EPC1, KMT2E, SLC60A1, CATSPERB, RP11-33B1.1, PCBD2, TESPA1, PLGLB1, ZNF257, RP11-526D8.11,
RSBN1L, GCC2, POLR1HASP, RP11-347C12.1, ZNF83, AC017081.1, AC017081.3, SIDT1, RERG, SYNE2, CATIP, SETD2, OR7D2, PRKN, KRIT1, PROX2, CENATAC, SGK3, CRYZL1, ACSM2B, TUT4, TMEM161B, LPAR6, KCNMB3, QRSL1P3,
CCL22, AC009060.1, ARHGAP30, AL596220.1, ADGRG2, MS4A7, CYP2C9, GUSBP2, ZNF483, REXO1L1P, ZNF675, WNT9B, KIAA0586, MRPS17P1, RNPC3, ZNF701, ATF7IP, PAXBP1, SPINK9, HNRNPA1P68, ZNF81, FAM47E, GAB3, MGAT4C, SCIMP,
COL9A1, GFI1B, RBM5, SLFN12L, AC107081.1, BEST3, EFCAB3, SETDB2, GPR141, IGDCC3, MYO1G, BLNK, ARL4AP1, FAM217B, RGS22, FPR3, CCDC180, AOAH, SCN3B, ETF1P2, UPF3A, PLEKHH2, HTN1, GRAMD4P3, ANKRD12,
DELEC1, OAZ3, ANKUB1, HRK, RP11-294O2.1, DENND1C, EXOG, ANKRD18A, XX-CR54.1, OR7E94P, PTPN7, RGS13, RP11-153M7.3, ALG11, SEMA4D, BRD10, SACK1F, ZNF37BP, RPS2P45, TRMT10B, KAT2B, MIA2, SPDYE1, AC004813.1, LAIR1,
DOCK8, TRAF6, GNAO1, TM2D3, AGBL4, ZNF43, MORN3, RP11-5N11.1, RP1-76C18.1, TMPRSS11BNL, GUSBP3, CCDC200, CEP135, LPO, FAM133B, SPN, ZNF793, ATXN7L1, HTN3, GOLGA6L9, ZNF141, DNM1P46, PGM5P2, AL138479.3, ZFP42,
RNF38, ZNF518A, ZDHHC4P1, SPP2, GPX2, LCOR, REPS2, PIK3R1, C3orf62, ZNF90P1, AC094019.4, OGA, AC109486.1, SNX29P2, CEP162, C2orf92, TRPM6, SYCP3, ZNF136, TSC22D3, BPTF, HCK, RP11-332O19.2, SULT2A1, SPRYD4,
SON, RP11-551L14.4, ZNF33A, FLACC1, ADAMTS7P4, GABPB2, RP11-1023L17.1, EPHX2, ZNF382, ORC4, CASP16P, GPR82, MAP4K1, LRRC37B, PPP5D1P, RP11-548H18.2, AC093642.5, FAM153A, PTPN6, ADAMTSL3, ZNF554, ADAD2, ZNF559, ZNF235, AK9,
OR7A17, C8orf34, HAUS3, RP11-369K16.1, ZFP14, RASEF, CCNT2, CMKLR1, SRSF4, RBM39, SLC28A2, MYO1F, LINC00674, NWD1, CTC-559E9.6, GPRASP1, FRA10AC1, RP11-310N16.1, ANKRD36, SUCLG2P4, BCL2, RGL4, L3MBTL1, C4orf36, HLA-DPA1,
GALR1, IL12RB1, KLF8, CREBRF, PES1P2, ARAP2, CCT4P2, ARID4A, SLC13A4, SLC52A1, IL21R, SLC14A2, GOLGA2P5, ANGPT4, FRMD1, TERF1, ITGAL, LDLRAD4, CTD-2542C24.2, ENPP7P8, PINLYP, SNX31, CTD-2623N2.3, BCLAF3, AF111168.1,
EFCAB6, ZNF347, DET1, SP140, HNRNPA1P3, TRAF3IP3, UNC13C, NRTN, WHAMMP3, REL, SMOC2, RP11-390M11.1, FAM153B, GABRB3, TRAPPC6B, RPS6KA5, FAM241A, TRIM4, BRAF, ZNF331, MED28, ZNF736, TBC1D8B, BCO2, ERICH1
